Constitutive Heterochromatin Formation (GO:0140719)
Homo sapiens, Enrichr library GO Biological Process 2026

Set type: genes annotated to a Gene Ontology biological process
Resource: http://www.geneontology.org/

Genes (47):
- L3MBTL1 (L3MBTL histone methyl-lysine binding protein 1)
- PIWIL2 (piwi like RNA-mediated gene silencing 2)
- SIRT1 (sirtuin 1)
- SUV39H2 (SUV39H2 histone lysine methyltransferase)
- TRIM28 (tripartite motif containing 28)
- MORC2 (MORC family CW-type zinc finger 2)
- MBD3L1 (methyl-CpG binding domain protein 3 like 1)
- HDAC1 (histone deacetylase 1)
- TASOR (transcription activation suppressor)
- MBD3L4 (methyl-CpG binding domain protein 3 like 4)
- SIRT2 (sirtuin 2)
- PIWIL4 (piwi like RNA-mediated gene silencing 4)
- MBD3 (methyl-CpG binding domain protein 3)
- BEND3 (BEN domain containing 3)
- MBD3L5 (methyl-CpG binding domain protein 3 like 5)
- ATRX (ATRX chromatin remodeler)
- RIF1 (replication timing regulatory factor 1)
- DNMT3A (DNA methyltransferase 3 alpha)
- TEX15 (testis expressed 15, meiosis and synapsis associated)
- MPHOSPH8 (M-phase phosphoprotein 8)
- SMYD5 (SMYD family member 5)
- G2E3 (G2/M-phase specific E3 ubiquitin protein ligase)
- ZNF512B (zinc finger protein 512B)
- EHMT1 (euchromatic histone lysine methyltransferase 1)
- ATF7IP (activating transcription factor 7 interacting protein)
- DAXX (death domain associated protein)
- ZNF304 (zinc finger protein 304)
- DNMT3L (DNA methyltransferase 3 like)
- TNRC18 (trinucleotide repeat containing 18)
- HELLS (helicase, lymphoid specific)
- SETDB1 (SET domain bifurcated histone lysine methyltransferase 1)
- EZH2 (enhancer of zeste 2 polycomb repressive complex 2 subunit)
- MBD3L2 (methyl-CpG binding domain protein 3 like 2)
- MBD2 (methyl-CpG binding domain protein 2)
- SUV39H1 (SUV39H1 histone lysine methyltransferase)
- MBD1 (methyl-CpG binding domain protein 1)
- DOT1L (DOT1 like histone lysine methyltransferase)
- EHMT2 (euchromatic histone lysine methyltransferase 2)
- MBD3L2B (methyl-CpG binding domain protein 3 like 2B)
- PPHLN1 (periphilin 1)
- ZNF512 (zinc finger protein 512)
- SIRT6 (sirtuin 6)
- PPM1D (protein phosphatase, Mg2+/Mn2+ dependent 1D)
- RESF1 (retroelement silencing factor 1)
- CENPV (centromere protein V)
- EZH1 (enhancer of zeste 1 polycomb repressive complex 2 subunit)
- MBD3L3 (methyl-CpG binding domain protein 3 like 3)
